Organism: Homo sapiens
Source: Rat Genome Database disease ontology annotations
Evidence codes: EXP inferred from experiment; IAGP association of genotype and phenotype; ISS sequence or structural similarity

Genes annotated directly (6):
- ABHD5 (abhydrolase domain containing 5, lysophosphatidic acid acyltransferase): susceptibility, IAGP PMID:11590543
- ABCA12 (ATP binding cassette subfamily A member 12): EXP from CTD PMID:16675967 | susceptibility, IAGP PMID:12915478
- ALOXE3 (arachidonate epidermal lipoxygenase 3): EXP from CTD PMID:21739938 | susceptibility, IAGP PMID:11773004
- TNNT2 (troponin T2, cardiac type): IAGP from ClinVar PMID:21846512
- TGM1 (transglutaminase 1): EXP from CTD; IAGP from ClinVar; IAGP from OMIM; 40 more
- ALOX12B (arachidonate 12-lipoxygenase, 12R type): EXP from CTD PMID:21739938

Further genes annotated to more specific terms (1):
AP1B1

Disease: autosomal recessive congenital ichthyosis 1
An autosomal recessive congenital ichthyosis that is characterized by lamellar ichthyosis, ectropion, eclabium and hyperkeratosis that has material basis in homozygous or compound heterozygous mutation in the TGM1 gene on chromosome 14q11.2.
Identifier: DOID:0060656
Synonyms: ARCI1; AUTOSOMAL RECESSIVE CONGENITAL ICHTHYOSIS TYPE 1; bathing suit ichthyosis; collodion baby syndrome; collodion baby syndromes; collodion fetus
Parent terms: is a autosomal recessive congenital ichthyosis
Child terms with annotated genes: Ichthyosiform Erythroderma, Corneal Involvement, Deafness (1)
